Organism: Homo sapiens
Source: Harmonizome dataset DisGeNET Gene-Disease Associations
Set type: disease
Association: gene-disease associations curated from genetic association studies
Measurement: genetic association by data aggregation from genome-wide association and other genetic association studies

Genes (147):
- AKT1 (AKT serine/threonine kinase 1)
- ALPL (alkaline phosphatase, biomineralization associated)
- ALX4 (ALX homeobox 4)
- APC2 (APC regulator of Wnt signaling pathway 2)
- ARSB (arylsulfatase B)
- ASXL3 (ASXL transcriptional regulator 3)
- ATP6V1B2 (ATPase H+ transporting V1 subunit B2)
- ATRX (ATRX chromatin remodeler)
- BLM (BLM RecQ like helicase)
- BRAF (B-Raf proto-oncogene, serine/threonine kinase)
- BRCA1 (BRCA1 DNA repair associated)
- BRCA2 (BRCA2 DNA repair associated)
- BRIP1 (BRCA1 interacting DNA helicase 1)
- C12orf57 (chromosome 12 open reading frame 57)
- CCDC8 (coiled-coil domain containing 8 subunit of 3M complex)
- CDK13 (cyclin dependent kinase 13)
- CEP57 (centrosomal protein 57)
- CHD7 (chromodomain helicase DNA binding protein 7)
- CHRNG (cholinergic receptor nicotinic gamma subunit)
- CITED2 (Cbp/p300 interacting transactivator with ED-rich tail 2)
- CNTN1 (contactin 1)
- CNTNAP1 (contactin associated protein 1)
- CUL7 (cullin 7)
- DIS3L2 (DIS3 like 3'-5' exoribonuclease 2)
- DLX3 (distal-less homeobox 3)
- DYM (dymeclin)
- DYNC1H1 (dynein cytoplasmic 1 heavy chain 1)
- EBF3 (EBF transcription factor 3)
- ERCC4 (ERCC excision repair 4, endonuclease catalytic subunit)
- ERF (ETS2 repressor factor)
- ERMARD (ER membrane associated RNA degradation)
- EXOC6B (exocyst complex component 6B)
- FAM177A1 (family with sequence similarity 177 member A1)
- FANCA (FA complementation group A)
- FANCB (FA complementation group B)
- FANCC (FA complementation group C)
- FANCD2 (FA complementation group D2)
- FANCE (FA complementation group E)
- FANCF (FA complementation group F)
- FANCG (FA complementation group G)
- FANCI (FA complementation group I)
- FANCL (FA complementation group L)
- FANCM (FA complementation group M)
- FBN1 (fibrillin 1)
- FBN2 (fibrillin 2)
- FGFR2 (fibroblast growth factor receptor 2)
- FIG4 (FIG4 phosphoinositide 5-phosphatase)
- FKTN (fukutin)
- GATA4 (GATA binding protein 4)
- GATA5 (GATA binding protein 5)
- GATA6 (GATA binding protein 6)
- GDF1 (growth differentiation factor 1)
- GJA5 (gap junction protein alpha 5)
- H3-3A (H3.3 histone A)
- HERC2 (HECT and RLD domain containing E3 ubiquitin protein ligase 2)
- HGSNAT (heparan-alpha-glucosaminide N-acetyltransferase)
- HNRNPK (heterogeneous nuclear ribonucleoprotein K)
- HSD17B4 (hydroxysteroid 17-beta dehydrogenase 4)
- IDS (iduronate 2-sulfatase)
- IDUA (alpha-L-iduronidase)
- IFT122 (intraflagellar transport 122)
- IFT43 (intraflagellar transport 43)
- IFT52 (intraflagellar transport 52)
- IFT81 (intraflagellar transport 81)
- INPPL1 (inositol polyphosphate phosphatase like 1)
- ITCH (itchy E3 ubiquitin protein ligase)
- JAG1 (jagged canonical Notch ligand 1)
- KCNK9 (potassium two pore domain channel subfamily K member 9)
- KDM5B (lysine demethylase 5B)
- KLC4 (kinesin light chain 4)
- KMT2A (lysine methyltransferase 2A)
- KMT2E (lysine methyltransferase 2E (inactive))
- LETM1 (leucine zipper and EF-hand containing transmembrane protein 1)
- MAD2L2 (mitotic arrest deficient 2 like 2)
- MAGEL2 (MAGE family member L2)
- MAN1B1 (mannosidase alpha class 1B member 1)
- MKRN3 (makorin ring finger protein 3)
- MTOR (mechanistic target of rapamycin kinase)
- MVK (mevalonate kinase)
- MYH3 (myosin heavy chain 3)
- NDN (necdin, MAGE family member)
- NELFA (negative elongation factor complex member A)
- NKX2-5 (NK2 homeobox 5)
- NKX2-6 (NK2 homeobox 6)
- NOTCH2 (notch receptor 2)
- NOTCH3 (notch receptor 3)
- NPAP1 (nuclear pore associated protein 1)
- NPR2 (natriuretic peptide receptor 2)
- NSD1 (nuclear receptor binding SET domain protein 1)
- NSD2 (nuclear receptor binding SET domain protein 2)
- OBSL1 (obscurin like cytoskeletal adaptor 1)
- OFD1 (OFD1 centriole and centriolar satellite protein)
- ORC4 (origin recognition complex subunit 4)
- PALB2 (partner and localizer of BRCA2)
- PEX1 (peroxisomal biogenesis factor 1)
- PEX10 (peroxisomal biogenesis factor 10)
- PEX11B (peroxisomal biogenesis factor 11 beta)
- PEX12 (peroxisomal biogenesis factor 12)
- PEX13 (peroxisomal biogenesis factor 13)
- PEX14 (peroxisomal biogenesis factor 14)
- PEX16 (peroxisomal biogenesis factor 16)
- PEX19 (peroxisomal biogenesis factor 19)
- PEX2 (peroxisomal biogenesis factor 2)
- PEX26 (peroxisomal biogenesis factor 26)
- PEX3 (peroxisomal biogenesis factor 3)
- PEX5 (peroxisomal biogenesis factor 5)
- PEX6 (peroxisomal biogenesis factor 6)
- PI4KA (phosphatidylinositol 4-kinase alpha)
- PLOD1 (procollagen-lysine,2-oxoglutarate 5-dioxygenase 1)
- PREPL (prolyl endopeptidase like)
- PRPS1 (phosphoribosyl pyrophosphate synthetase 1)
- PTEN (phosphatase and tensin homolog)
- RAB39B (RAB39B, member RAS oncogene family)
- RAD51 (RAD51 recombinase)
- RAD51C (RAD51 paralog C)
- RAF1 (Raf-1 proto-oncogene, serine/threonine kinase)
- RFWD3 (ring finger and WD repeat domain 3)
- RPL10 (ribosomal protein L10)
- RPS6KA3 (ribosomal protein S6 kinase A3)
- RYR1 (ryanodine receptor 1)
- SATB2 (SATB homeobox 2)
- SETD2 (SET domain containing 2, histone lysine methyltransferase)
- SHANK3 (SH3 and multiple ankyrin repeat domains 3)
- SKI (SKI proto-oncogene)
- SLC35D1 (solute carrier family 35 member D1)
- SLC3A1 (solute carrier family 3 member 1)
- SLC6A9 (solute carrier family 6 member 9)
- SLX4 (SLX4 structure-specific endonuclease subunit)
- SMC1A (structural maintenance of chromosomes 1A)
- SNAP29 (synaptosome associated protein 29)
- SNRPN (small nuclear ribonucleoprotein polypeptide N)
- TAB2 (TGF-beta activated kinase 1 (MAP3K7) binding protein 2)
- TBX1 (T-box transcription factor 1)
- TFAP2A (transcription factor AP-2 alpha)
- TMEM216 (transmembrane protein 216)
- TMEM94 (transmembrane protein 94)
- TRIM37 (tripartite motif containing 37)
- TWIST1 (twist family bHLH transcription factor 1)
- UBA1 (ubiquitin like modifier activating enzyme 1)
- UBE2T (ubiquitin conjugating enzyme E2 T)
- VAC14 (VAC14 component of PIKFYVE complex)
- VDR (vitamin D receptor)
- WDR19 (WD repeat domain 19)
- WDR35 (WD repeat domain 35)
- XRCC2 (X-ray repair cross complementing 2)
- ZFPM2 (zinc finger protein, FOG family member 2)
- ZNF142 (zinc finger protein 142)

Gene set: Long Narrow Head
Link: https://www.disgenet.org/browser/0/1/0/C0221358
